TG(22:5(4Z,7Z,10Z,13Z,16Z)/20:3(5Z,8Z,11Z)/20:4(8Z,11Z,14Z,17Z))
Homo sapiens, Harmonizome dataset HMDB Metabolites of Enzymes

Link: http://www.hmdb.ca/metabolites/HMDB55008
Set type: metabolite
Association: protein-metabolite associations by manual literature curation
Measurement: association by literature curation

Genes (34):
- APOB (apolipoprotein B)
- PNLIP (pancreatic lipase)
- MOGAT2 (monoacylglycerol O-acyltransferase 2)
- DGAT1 (diacylglycerol O-acyltransferase 1)
- PNLIPRP2 (pancreatic lipase related protein 2 (gene/pseudogene))
- CD36 (CD36 molecule (CD36 blood group))
- MTTP (microsomal triglyceride transfer protein)
- APOA4 (apolipoprotein A4)
- PLB1 (phospholipase B1)
- LPL (lipoprotein lipase)
- PNLIPRP1 (pancreatic lipase related protein 1)
- LIPG (lipase G, endothelial type)
- LIPF (lipase F, gastric type)
- APOC3 (apolipoprotein C3)
- CPT1B (carnitine palmitoyltransferase 1B)
- CES1 (carboxylesterase 1)
- LIPE (lipase E, hormone sensitive type)
- APOE (apolipoprotein E)
- CPT1A (carnitine palmitoyltransferase 1A)
- MOGAT1 (monoacylglycerol O-acyltransferase 1)
- CPT2 (carnitine palmitoyltransferase 2)
- APOA5 (apolipoprotein A5)
- P4HB (prolyl 4-hydroxylase subunit beta)
- CETP (cholesteryl ester transfer protein)
- MGLL (monoglyceride lipase)
- MOGAT3 (monoacylglycerol O-acyltransferase 3)
- SLC27A1 (solute carrier family 27 member 1)
- CEL (carboxyl ester lipase)
- LIPC (lipase C, hepatic type)
- APOA1 (apolipoprotein A1)
- PNPLA3 (patatin like domain 3, 1-acylglycerol-3-phosphate O-acyltransferase)
- LIPA (lipase A, lysosomal acid type)
- PNPLA4 (patatin like domain 4, phospholipase and triacylglycerol lipase)
- DGAT2 (diacylglycerol O-acyltransferase 2)
